# Leber congenital amaurosis 11

Organism: Danio rerio
Source: Alliance of Genome Resources disease annotations
Evidence codes: IEA electronic annotation

A Leber congenital amaurosis that has material basis in mutation n the IMPDH1 gene on chromosome 7q31.3-q32.

Associated genes (2):
- impdh1a (inosine monophosphate dehydrogenase 1a): implicated via orthology, IEA based on IMPDH1 (Hsa)
- impdh1b (inosine monophosphate dehydrogenase 1b): implicated via orthology, IEA based on IMPDH1 (Hsa)

Identifier: DOID:0110216
Synonyms: LCA11
Parent terms: is a autosomal dominant disease; is a Leber congenital amaurosis
